microRNA set: NONHSAG030371
Species: Homo sapiens
Database: miEAA, NPInter mature

microRNAs (22):
hsa-miR-134-5p hsa-miR-142-3p hsa-miR-144-3p hsa-miR-19b-1-5p hsa-miR-217-5p hsa-miR-301a-3p hsa-miR-301b-3p hsa-miR-3118 hsa-miR-330-3p hsa-miR-33a-3p hsa-miR-33b-3p hsa-miR-340-5p hsa-miR-376c-3p hsa-miR-409-5p hsa-miR-425-5p hsa-miR-491-3p hsa-miR-493-5p hsa-miR-542-3p hsa-miR-5590-3p hsa-miR-582-3p hsa-miR-6835-3p hsa-miR-758-3p
